Phenotype: abnormal extraembryonic ectoderm morphology
Species: Mus musculus
Database: Mouse Genome Informatics, Mammalian Phenotype annotations of single-gene genotypes
Description: any structural anomaly of the layer of the ectoderm of the extraembryonic tissue
Identifier: MP:0010736
Parent terms: is a abnormal extraembryonic tissue morphology
Child terms with annotated genes: absent extraembryonic ectoderm (10)

Genes whose perturbation gives this phenotype (17):
- Acvr1b (activin A receptor, type 1B): Acvr1b<tm1Enl>/Acvr1b<tm1Enl> PMID:9512518
- Arc (activity regulated cytoskeletal-associated protein): Arc<tm1Amt>/Arc<tm1Amt> PMID:10727859
- Atad3a (ATPase family, AAA domain containing 3A): Atad3a<Gt(E118D03)Wrst>/Atad3a<Gt(E118D03)Wrst> PMID:23372768
- Bmp5 (bone morphogenetic protein 5): Bmp5<se-5RD300H>/Bmp5<se-5RD300H> PMID:5021246
- Borcs6 (BLOC-1 related complex subunit 6): Borcs6<tm1.1(KOMP)Vlcg>/Borcs6<tm1.1(KOMP)Vlcg> PMID:35726782
- Cul3 (cullin 3): Cul3<tm1Jro>/Cul3<tm1Jro> PMID:10500095
- Fdxr (ferredoxin reductase): Fdxr<tm1Xch>/Fdxr<tm1Xch> PMID:28747430
- Nodal (nodal growth differentiation factor): Nodal<TgR(MPSVNeo)413.dRob>/Nodal<TgR(MPSVNeo)413.dRob> PMID:7924997
- Pagr1a (PAXIP1 associated glutamate rich protein 1A): Pagr1a<tm1Kaig>/Pagr1a<tm1Kaig> PMID:24633704
- Pofut2 (protein O-fucosyltransferase 2): Pofut2<Gt(RST434)Byg>/Pofut2<Gt(RST434)Byg> PMID:20637190
- Pou2f1 (POU domain, class 2, transcription factor 1): Pou2f1<tm1Cav>/Pou2f1<tm1Cav> PMID:20876643
- Ppp1r8 (protein phosphatase 1, regulatory subunit 8): Ppp1r8<tm1Ave>/Ppp1r8<tm1Ave> PMID:15199142
- Rab10 (RAB10, member RAS oncogene family): Rab10<tm1Tax>/Rab10<tm1Tax> PMID:25860786
- Smad1 (SMAD family member 1): Smad1<tm1Sor>/Smad1<tm1Sor> PMID:15198985
- Taf13 (TATA-box binding protein associated factor 13): Taf13<em1(IMPC)J>/Taf13<em1(IMPC)J> PMID:38593904
- Tfap2c (transcription factor AP-2, gamma): Tfap2c<tm1Will>/Tfap2c<tm1Will> PMID:12015300
- Xist (inactive X specific transcripts): Xist<tm5Sado>/Xist<+> PMID:19036803

Further genes annotated to more specific terms (9):
Chd1 Elf5 Mapk1 Nanog Nbn Nf2 Smad2 Trim33 Trim59
